# Malignant_peripheral_nerve_sheath_cancer_cell

Organism: Homo sapiens
Source: Enrichr library Jensen TISSUES
Set type: genes or proteins expressed in a tissue or cell type
Resource: http://tissues.jensenlab.org/

Genes (15):
ADAP2, ATAD5, COPRS, EFNA3, EVI2A, HSA-MIR-151A-5P, HSA-MIR-29C-5P, HSA-MIR-30D-5P, HSA-MIR-30E-3P, HSA-MIR-340-3P, HSA-MIR-342-5P, KPNB1, PDGFRL, RALA, RNF135
